nephronophthisis-like nephropathy 1
Homo sapiens, Rat Genome Database disease ontology annotations

A nephronophthisis that has material basis in homozygous mutation in the XPNPEP3 gene on chromosome 22q13.2.

Identifier: DOID:0111117
Synonyms: NPHPL1; XPNPEP3-RELATED CONDITION
Parent terms: is a nephronophthisis
Evidence codes: IAGP association of genotype and phenotype

Genes annotated directly (2):
- RANGAP1 (Ran GTPase activating protein 1): IAGP from ClinVar
- XPNPEP3 (X-prolyl aminopeptidase 3): IAGP from ClinVar; IAGP from OMIM; IAGP from ClinVar PMID:16199547; 6 more
